# regulation of AV node cell action potential

Organism: Rattus norvegicus
Source: Gene Ontology annotations
Aspect: biological process
Evidence codes: IEA electronic annotation; ISO sequence orthology

Any process that modulates the frequency, rate or extent of action potential creation, propagation or termination in an atrioventricular node myocyte. This typically occurs via modulation of the activity or expression of voltage-gated ion channels.

Genes annotated directly (4):
- Ank2 (ankyrin 2): involved in, ISO
- Cxadr (CXADR cell adhesion molecule): involved in, ISO
- Gja5 (gap junction protein, alpha 5): involved in, IEA; ISO
- Ryr2 (ryanodine receptor 2): involved in, IEA; ISO

Identifier: GO:0098904
Synonyms: regulation of atrioventricular node cardiac muscle cell action potential; regulation of AV node cardiac muscle cell action potential
Parent terms: is a regulation of cell communication; is a regulation of cardiac muscle cell action potential
Regulates: regulates AV node cell action potential
